Organism: Mus musculus
Source: MouseCyc, ConsensusPathDB

Genes (7):
Aldoa, Aldoart2, Aldob, Aldoc, Galm, Khk, Tpi1

Pathway: sucrose degradation V (mammalian)
